Cell type: Cancer cell, Kidney, Nephroblastoma
Species: Homo sapiens
Database: CellMarker 2.0
Cell Ontology: CL:0001064
Papers: Single-cell transcriptomes from human kidneys reveal the cellular identity of renal tumors. Science (New York, N.Y.) 2018 (PMID 30093597)
Tissue: Kidney
Condition: Nephroblastoma

Marker genes (5):
- PTPRO (protein tyrosine phosphatase receptor type O): experiment (PMID 30093597)
- HNF1B (HNF1 homeobox B): experiment (PMID 30093597)
- PODXL (podocalyxin like): experiment (PMID 30093597)
- WT1 (WT1 transcription factor): experiment (PMID 30093597)
- ELF3 (E74 like ETS transcription factor 3): experiment (PMID 30093597)
